# phosphatidylserine exposure on apoptotic cell surface

Organism: Xenopus tropicalis
Source: Gene Ontology annotations
Aspect: biological process
Evidence codes: IBA biological aspect of ancestor

A phospholipid scrambling process that results in the appearance of phosphatidylserine on the outer leaflet of the plasma membrane of an apoptotic cell, which acts as an 'eat-me' signal for engulfing cells. Phosphatidylserine is exposed on the apoptotic cell surface by a phospholipid scramblase activity.

Genes annotated directly: involved in, IBA (4):
xkr4, xkr6, xkr7, xkr8

Identifier: GO:0070782
Synonyms: externalization of phosphatidylserine
Parent terms: is a plasma membrane phospholipid scrambling; part of execution phase of apoptosis
